PMC5733538 F6
Homo sapiens, Enrichr library PFOCR Pathways 2023

Study: PMC5733538
Set type: genes read from a pathway figure of a published paper
Resource: https://pfocr.wikipathways.org/

Genes (11):
IL1B, IL6, CXCL10, TGM2, MYD88, CD14, IRF3, TLR4, TNF, IRAK1, CCL5
